Organism: Homo sapiens
Source: CellMarker 2.0
Tissue: Esophagus
Condition: Esophageal Adenocarcinoma

Marker genes (1):
- DCLK1 (doublecortin like kinase 1): experiment (PMID 25283374)

Cell type: Stem cell, Esophagus, Esophageal Adenocarcinoma
Cell Ontology: CL:0000034
Papers: DCLK1 is detectable in plasma of patients with Barrett's esophagus and esophageal adenocarcinoma. Digestive diseases and sciences 2014 (PMID 25283374)
